H2AC18 (Homo sapiens): relations recorded in curated interaction databases

H2AC18 interacts with AIM2 (IntAct/BioGRID) [PMID 25665578]; APLF (BioGRID) [PMID 33961781]; APP (BioGRID) [PMID 21244100, 21832049]; ATG13 (BioGRID) [PMID 35271311]; ATG2A (BioGRID) [PMID 35271311]; ATG3 (BioGRID) [PMID 35271311]; AURKB (BioGRID) [PMID 17914355]; BAP1 (BioGRID) [PMID 24703950]; BMI1 (BioGRID) [PMID 21179169, 21772249]; BRD3 (BioGRID) [PMID 30554943]; C16orf87 (BioGRID) [PMID 33961781]; CBL (BioGRID) [PMID 36470425]; CDK9 (BioGRID) [PMID 26209609]; CETN2 (BioGRID) [PMID 33961781]; CFDP1 (BioGRID) [PMID 33961781]; CHD1L (IntAct/DIP/BioGRID) [PMID 19666485]; CHEK1 (BioGRID) [PMID 35271311]; CORO1B (BioGRID) [PMID 35271311]; CTBP1 (IntAct) [PMID 31041561]; CTCF (HPRD) [PMID 14759373]; CTDSPL2 (BioGRID) [PMID 26674342]; CUL3 (BioGRID) [PMID 35563538]; CUL7 (BioGRID) [PMID 24711643]; DCPS (BioGRID) [PMID 29478914]; DDX3X (IntAct) [PMID 22810585].
H2AC18 interacts with DNAJC2 (BioGRID) [PMID 21179169]; DNM2 (BioGRID) [PMID 35271311]; EEA1 (BioGRID) [PMID 35271311]; EGFR (BioGRID) [PMID 26320552, 28065597]; ELK4 (IntAct/BioGRID) [PMID 31980649]; EMC9 (BioGRID) [PMID 35271311]; EPN1 (BioGRID) [PMID 35271311]; EPN2 (BioGRID) [PMID 35271311]; ESCO2 (BioGRID) [PMID 30779731]; FNBP1 (BioGRID) [PMID 35271311]; G3BP1 (IntAct/BioGRID) [PMID 19615732]; GCG (BioGRID) [PMID 30713523]; GEMIN5 (IntAct/BioGRID) [PMID 26496610]; GON4L (BioGRID) [PMID 33961781]; GRB2 (IntAct) [PMID 12577067]; H2AC21 (BioGRID) [PMID 33961781]; H2AC25 (DIP) [PMID 19666485]; H2AC4 (BioGRID) [PMID 27248496]; H2AC8 (BioGRID) [PMID 27248496]; H2AX (DIP) [PMID 19666485]; H2AZ1 (DIP/HPRD) [PMID 14759373, 19666485]; H2BC10 (IntAct/BioGRID) [PMID 25281560, 34079125]; H2BC11 (BioGRID) [PMID 33961781]; H2BC12 (DIP) [PMID 19666485]; H2BC15 (IntAct/BioGRID) [PMID 32296183].
H2AC18 interacts with H2BC21 (BioGRID) [PMID 27764250]; H2BC3 (DIP/BioGRID) [PMID 19666485, 27248496]; H2BC4 (IntAct/BioGRID) [PMID 25281560, 34079125]; H2BC6 (IntAct/BioGRID) [PMID 25281560, 34079125]; H2BC7 (IntAct/BioGRID) [PMID 25281560, 34079125]; H2BC8 (IntAct/BioGRID) [PMID 25281560, 34079125]; H3-3A (DIP) [PMID 19666485]; H3-3B (DIP) [PMID 19666485]; H3C1 (IntAct/BioGRID) [PMID 25281560, 31759698]; H3C10 (IntAct/BioGRID) [PMID 25281560, 31759698]; H3C11 (IntAct/BioGRID) [PMID 25281560, 31759698]; H3C12 (IntAct/BioGRID) [PMID 25281560, 31759698]; H3C2 (IntAct/BioGRID) [PMID 25281560, 31759698]; H3C3 (IntAct/BioGRID) [PMID 25281560, 31759698]; H3C4 (IntAct/BioGRID) [PMID 25281560, 31759698]; H3C6 (IntAct/BioGRID) [PMID 25281560, 31759698]; H3C7 (IntAct/BioGRID) [PMID 25281560, 31759698]; H3C8 (IntAct/BioGRID) [PMID 25281560, 31759698]; H4C1 (BioGRID) [PMID 27248496]; H4C11 (BioGRID) [PMID 27248496]; H4C12 (BioGRID) [PMID 27248496]; H4C13 (BioGRID) [PMID 27248496]; H4C14 (BioGRID) [PMID 27248496]; H4C15 (BioGRID) [PMID 27248496]; H4C16 (BioGRID) [PMID 27248496].
H2AC18 interacts with H4C2 (BioGRID) [PMID 27248496]; H4C3 (BioGRID) [PMID 27248496]; H4C4 (BioGRID) [PMID 27248496]; H4C5 (BioGRID) [PMID 27248496]; H4C6 (BioGRID) [PMID 27248496]; H4C8 (BioGRID) [PMID 27248496]; H4C9 (BioGRID) [PMID 27248496]; HDAC1 (BioGRID) [PMID 21179169]; HEXIM1 (BioGRID) [PMID 29845934]; HMG20A (BioGRID) [PMID 33961781]; HMGA1 (BioGRID) [PMID 35271311]; HMGB1 (IntAct/BioGRID) [PMID 29721183]; HNF4A (BIND) [PMID 14988562]; HNRNPD (BioGRID) [PMID 26318153]; HSPA1A (BioGRID) [PMID 32687490]; HSPA1B (BioGRID) [PMID 32687490]; HSPA7 (BioGRID) [PMID 32687490]; IL33 (BioGRID) [PMID 18688256]; IPO9 (BioGRID) [PMID 33961781]; KPNA1 (HPRD) [PMID 14759373]; KPNA3 (HPRD) [PMID 14759373]; KPNA4 (IntAct) [PMID 22810585]; LARP7 (BioGRID) [PMID 29845934]; LIN28A (IntAct) [PMID 34816099]; LMNA (HPRD) [PMID 14759373].
H2AC18 interacts with LRRK2 (IntAct) [PMID 24725412]; MAD2L1BP (BioGRID) [PMID 33961781]; MAP1B (BioGRID) [PMID 35777956]; MAP4K4 (BioGRID) [PMID 35271311]; MAPK8 (BioGRID) [PMID 26496610]; MCM10 (BioGRID) [PMID 35271311]; MCM2 (BioGRID) [PMID 25963833, 33961781]; MCM4 (BioGRID) [PMID 33961781]; MCM5 (BioGRID) [PMID 25963833]; MEN1 (BioGRID) [PMID 14992727]; MEPCE (BioGRID) [PMID 29845934]; MIER1 (BioGRID) [PMID 33961781]; MMS22L (BioGRID) [PMID 33961781]; MRPS9 (BioGRID) [PMID 33961781]; MSL2 (BioGRID) [PMID 21726816]; MYO1E (BioGRID) [PMID 35271311]; NCK1 (BioGRID) [PMID 35271311]; NCKAP1 (BioGRID) [PMID 35271311]; NECAP1 (BioGRID) [PMID 35271311]; NEK4 (IntAct/BioGRID) [PMID 25798074]; NOC2L (BioGRID) [PMID 16322561]; NPM1 (HPRD) [PMID 14759373]; NR2C2 (BioGRID) [PMID 30463901]; NUCKS1 (BioGRID) [PMID 35271311]; NUMA1 (BioGRID) [PMID 35271311].
H2AC18 interacts with NUP43 (BioGRID) [PMID 37689310]; OBSL1 (BioGRID) [PMID 24711643]; PAFAH1B1 (BioGRID) [PMID 37689310]; PARP1 (DIP/BioGRID/HPRD) [PMID 14759373, 19666485, 20525793]; PARP2 (DIP/BioGRID) [PMID 19666485, 33961781]; PDHA1 (IntAct/BioGRID) [PMID 29128334]; PDZD8 (BioGRID) [PMID 35271311]; PHF14 (BioGRID) [PMID 33961781]; PICALM (BioGRID) [PMID 35271311]; PINK1 (BioGRID) [PMID 31300519]; PPM1G (BioGRID) [PMID 33961781, 35271311]; PRKACB (BioGRID) [PMID 34244791]; PRKCB (IntAct/BioGRID) [PMID 31980649]; PRMT6 (BioGRID) [PMID 23349634]; RBBP4 (BioGRID) [PMID 35271311]; RBX1 (BioGRID) [PMID 30349055]; RC3H1 (BioGRID) [PMID 30209976]; RC3H2 (BioGRID) [PMID 30209976]; RCC1 (HPRD) [PMID 11375490]; RNF168 (BioGRID) [PMID 21041483, 28406400]; RNF169 (BioGRID) [PMID 28406400]; RNF2 (BioGRID) [PMID 21179169, 21772249, 24457600]; RNF20 (BioGRID) [PMID 21443952]; RPA3 (DIP) [PMID 19666485]; RPL26L1 (BioGRID) [PMID 33961781].
H2AC18 interacts with RPS6KA4 (BioGRID) [PMID 35271311]; RUVBL2 (BioGRID) [PMID 35271311]; SET (HPRD) [PMID 14759373]; SLFN11 (BioGRID) [PMID 33536335]; SMARCB1 (IntAct) [PMID 31759698]; SNRNP40 (BioGRID) [PMID 37689310]; SRRM1 (BioGRID) [PMID 16159877]; SSRP1 (BioGRID) [PMID 33961781]; SSU72 (IntAct/BioGRID) [PMID 27880917]; SUPT16H (BioGRID) [PMID 33961781]; SUZ12 (BioGRID) [PMID 24457600]; TBL1X (BioGRID) [PMID 12628926]; TONSL (BioGRID) [PMID 33961781]; TOP2A (HPRD) [PMID 14759373]; TRIM41 (BioGRID) [PMID 33961781]; TRIM67 (BioGRID) [PMID 36215168]; UBC (BioGRID) [PMID 28190767]; UBE2H (HPRD) [PMID 8543049]; USP16 (BioGRID) [PMID 17914355]; USP21 (BioGRID) [PMID 21179169]; VIRMA (BioGRID) [PMID 29507755]; VPS8 (BioGRID) [PMID 35271311]; WDR76 (BioGRID) [PMID 27248496, 31353912]; WWOX (BioGRID) [PMID 24550385]; XPC (BioGRID) [PMID 33961781].
H2AC18 interacts with XRCC5 (DIP) [PMID 19666485]; XRCC6 (DIP) [PMID 19666485].
H2AC18 is in a complex with CTCF (CORUM) [PMID 14759373]; H2AZ1 (CORUM) [PMID 14759373]; KPNA1 (CORUM) [PMID 14759373]; KPNA3 (CORUM) [PMID 14759373]; LMNA (CORUM) [PMID 14759373]; NPM1 (CORUM) [PMID 14759373]; PARP1 (CORUM) [PMID 14759373]; TOP2A (CORUM) [PMID 14759373].